reward
Homo sapiens, Harmonizome dataset GeneRIF Biological Term Annotations

Set type: biological term
Association: gene-biological term associations from literature-supported statements describing functions of genes
Measurement: association by literature curation

Genes (39):
- HTR4 (5-hydroxytryptamine receptor 4)
- DRD4 (dopamine receptor D4)
- HCRT (hypocretin neuropeptide precursor)
- SLC6A3 (solute carrier family 6 member 3)
- SLC6A2 (solute carrier family 6 member 2)
- SLC6A4 (solute carrier family 6 member 4)
- CNR1 (cannabinoid receptor 1)
- CRHR1 (corticotropin releasing hormone receptor 1)
- CACNA1C (calcium voltage-gated channel subunit alpha1 C)
- CREB1 (cAMP responsive element binding protein 1)
- MAOA (monoamine oxidase A)
- DISC1 (DISC1 scaffold protein)
- ANKK1 (ankyrin repeat and kinase domain containing 1)
- TENM4 (teneurin transmembrane protein 4)
- HDAC5 (histone deacetylase 5)
- GLP1R (glucagon like peptide 1 receptor)
- OPRK1 (opioid receptor kappa 1)
- TPH2 (tryptophan hydroxylase 2)
- ABLIM1 (actin binding LIM protein 1)
- COMT (catechol-O-methyltransferase)
- DRD3 (dopamine receptor D3)
- RASGRF2 (Ras protein specific guanine nucleotide releasing factor 2)
- PNMT (phenylethanolamine N-methyltransferase)
- CARTPT (CART prepropeptide)
- EGF (epidermal growth factor)
- DRD2 (dopamine receptor D2)
- ASPNAT (aspartate N-acetyltransferase)
- NR3C2 (nuclear receptor subfamily 3 group C member 2)
- OPRM1 (opioid receptor mu 1)
- INS (insulin)
- BCL2 (BCL2 apoptosis regulator)
- CHRNB2 (cholinergic receptor nicotinic beta 2 subunit)
- PER2 (period circadian regulator 2)
- SLC1A2 (solute carrier family 1 member 2)
- FAAH (fatty acid amide hydrolase)
- BDNF (brain derived neurotrophic factor)
- LEP (leptin)
- PDYN (prodynorphin)
- DRD1 (dopamine receptor D1)
